# negative regulation of clathrin-dependent endocytosis (GO:1900186)

Organism: Homo sapiens
Source: miEAA, GO Annotations indirect mature

microRNAs (17):
hsa-miR-6830-5p, hsa-miR-484, hsa-miR-4719, hsa-miR-580-5p, hsa-miR-34a-5p, hsa-miR-1229-3p, hsa-miR-7-5p, hsa-miR-4801, hsa-let-7a-5p, hsa-miR-4731-3p, hsa-miR-1303, hsa-miR-2861, hsa-miR-1295b-3p, hsa-miR-193b-3p, hsa-miR-3142, hsa-miR-155-5p, hsa-miR-1245b-5p
